Compound: SEGLITIDE
Species: Homo sapiens
Database: Probes & Drugs

Targets (4):
- SSTR2 (somatostatin receptor 2): agonist; biochemical pActivity 9.55; cellular pActivity 9.81
- SSTR3 (somatostatin receptor 3): agonist; biochemical pActivity 7.25; cellular pActivity 7.5
- SSTR4 (somatostatin receptor 4): cellular pActivity 5.5
- SSTR5 (somatostatin receptor 5): agonist; biochemical pActivity 8.4; cellular pActivity 7.9
